regulation of growth hormone secretion (GO:0060123)
Mus musculus, miEAA, GO Annotations indirect mature

microRNAs (8):
mmu-let-7a-5p mmu-let-7b-5p mmu-miR-181a-5p mmu-miR-196a-5p mmu-miR-297a-5p mmu-miR-30e-5p mmu-miR-33-5p mmu-miR-340-5p
